Organism: Homo sapiens
Source: Probes & Drugs

Targets (22):
- GABRG2 (gamma-aminobutyric acid type A receptor subunit gamma2): biochemical pActivity 5.58
- AVPR1B (arginine vasopressin receptor 1B): biochemical pActivity 5.0
- GABRQ (gamma-aminobutyric acid type A receptor subunit theta): biochemical pActivity 5.58
- OPRK1 (opioid receptor kappa 1): biochemical pActivity 5.66
- GABRA3 (gamma-aminobutyric acid type A receptor subunit alpha3): biochemical pActivity 5.58
- OXTR (oxytocin receptor): biochemical pActivity 8.29
- GABRA6 (gamma-aminobutyric acid type A receptor subunit alpha6): biochemical pActivity 5.58
- GABRG1 (gamma-aminobutyric acid type A receptor subunit gamma1): biochemical pActivity 5.58
- AVPR1A (arginine vasopressin receptor 1A): antagonist; biochemical pActivity 9.3; cellular pActivity 8.44; drug target
- GABRA5 (gamma-aminobutyric acid type A receptor subunit alpha5): biochemical pActivity 5.58
- GABRA4 (gamma-aminobutyric acid type A receptor subunit alpha4): biochemical pActivity 5.58
- GABRA2 (gamma-aminobutyric acid type A receptor subunit alpha2): biochemical pActivity 5.58
- GABRD (gamma-aminobutyric acid type A receptor subunit delta): biochemical pActivity 5.58
- GABRP (gamma-aminobutyric acid type A receptor subunit pi): biochemical pActivity 5.58
- AVPR2 (arginine vasopressin receptor 2): antagonist; biochemical pActivity 9.22; cellular pActivity 8.77
- GABRA1 (gamma-aminobutyric acid type A receptor subunit alpha1): biochemical pActivity 5.58
- GABRG3 (gamma-aminobutyric acid type A receptor subunit gamma3): biochemical pActivity 5.58
- SLC6A2 (solute carrier family 6 member 2): biochemical pActivity 5.88
- GABRB3 (gamma-aminobutyric acid type A receptor subunit beta3): biochemical pActivity 5.58
- GABRB1 (gamma-aminobutyric acid type A receptor subunit beta1): biochemical pActivity 5.58
- GABRE (gamma-aminobutyric acid type A receptor subunit epsilon): biochemical pActivity 5.58
- GABRB2 (gamma-aminobutyric acid type A receptor subunit beta2): biochemical pActivity 5.58

Compound: PECAVAPTAN
